# mmu-miR-204-5p

Organism: Mus musculus
Source: Enrichr library miRTarBase 2017
Set type: experimentally supported targets of a microRNA
Resource: http://mirtarbase.mbc.nctu.edu.tw/

Genes (45):
- Dcx (doublecortin)
- Arhgap11a (Rho GTPase activating protein 11A)
- Bcl2 (B cell leukemia/lymphoma 2)
- Eif5a (eukaryotic translation initiation factor 5A)
- Hoxb7 (homeobox B7)
- Comt (catechol-O-methyltransferase)
- Afmid (arylformamidase)
- Ubp1 (upstream binding protein 1)
- C1ORF216
- Fgl2 (fibrinogen-like protein 2)
- Mmp9 (matrix metallopeptidase 9)
- LINC00598
- Gprin1 (G protein-regulated inducer of neurite outgrowth 1)
- Tcf4 (transcription factor 4)
- Il21 (interleukin 21)
- Itpripl2 (inositol 1,4,5-triphosphate receptor interacting protein-like 2)
- Rasd2 (RASD family, member 2)
- Ppm1k (protein phosphatase 1K (PP2C domain containing))
- Cybb (cytochrome b-245, beta polypeptide)
- St3gal2 (ST3 beta-galactoside alpha-2,3-sialyltransferase 2)
- Exosc2 (exosome component 2)
- Efna5 (ephrin A5)
- Pgm5 (phosphoglucomutase 5)
- Runx2 (runt related transcription factor 2)
- Samd7 (sterile alpha motif domain containing 7)
- Aurkb (aurora kinase B)
- Tmcc3 (transmembrane and coiled coil domains 3)
- Atp6v1e2 (ATPase, H+ transporting, lysosomal V1 subunit E2)
- Sox11 (SRY (sex determining region Y)-box 11)
- Prkcz (protein kinase C, zeta)
- Lhfpl3 (lipoma HMGIC fusion partner-like 3)
- Tmem130 (transmembrane protein 130)
- Bace1 (beta-site APP cleaving enzyme 1)
- Chd3 (chromodomain helicase DNA binding protein 3)
- Sirt1 (sirtuin 1)
- Rs1 (retinoschisis (X-linked, juvenile) 1 (human))
- Foxf2 (forkhead box F2)
- Jarid2 (jumonji and AT-rich interaction domain containing 2)
- Ash1l (ASH1 like histone lysine methyltransferase)
- Mrpl41 (mitochondrial ribosomal protein L41)
- Ntrk2 (neurotrophic tyrosine kinase, receptor, type 2)
- Csmd1 (CUB and Sushi multiple domains 1)
- Midn (midnolin)
- Rbfox2 (RNA binding protein, fox-1 homolog (C. elegans) 2)
- Ephb2 (Eph receptor B2)
